Organism: Bos taurus
Source: Gene Ontology annotations
Aspect: biological process
Evidence codes: IMP mutant phenotype

Genes annotated directly (1):
- TCP11L2 (t-complex 11 like 2): involved in, IMP PMID:32017087

Further genes annotated to more specific terms (9):
AAMP, PDGFRB, DDR1, ROCK1, PLAT, MSTN, ITGB1BP1, MEGF10, ANXA1

GO term: muscle cell migration
The orderly movement of a muscle cell from one site to another, often during the development of a multicellular organism.
Identifier: GO:0014812
Parent terms: is a cell migration
Child terms with annotated genes: smooth muscle cell migration (4); myoblast migration (5)
